# ATP-activated inward rectifier potassium channel activity

Organism: Sus scrofa
Source: Gene Ontology annotations
Aspect: molecular function
Evidence codes: IEA electronic annotation

Enables the transmembrane transfer of a potassium ion by an inwardly-rectifying voltage-gated channel, where the inward rectification is due to a voltage-dependent block of the channel pore by ATP. An inwardly rectifying current-voltage relation is one where at any given driving force the inward flow of K+ ions exceeds the outward flow for the opposite driving force.

Genes annotated directly (2):
- KCNJ11 (potassium inwardly rectifying channel subfamily J member 11): enables, IEA
- KCNJ8 (potassium inwardly rectifying channel subfamily J member 8): enables, IEA

Identifier: GO:0015272
Parent terms: is a inward rectifier potassium channel activity
